Organism: Homo sapiens
Source: Harmonizome dataset GO Biological Process Annotations 2023
Set type: biological process
Association: gene-biological process associations from curated gene annotations
Measurement: association by literature curation

Genes (96):
AAMP, ABL1, ADAM9, AGT, AKT1, ANGPT1, ANGPT4, ANXA3, ARF6, ATOH8, BCAR1, BCAS3, BMP4, BMPR2, CALR, CAPN7, CLASP1, CLASP2, CRIPTO, CTSH, DOCK1, DOCK5, EDN1, EGF, EMC10,
ENPP2, EPB41L4B, ETS1, FGF1, FGF10, FGF2, FGF7, FLT4, FOXC2, FOXP1, FUT1, GATA3, GFUS, GLIPR2, GPI, GPLD1, GRN, HDAC6, HIF1A, HYAL1, IFNG, INSL3, IQSEC1, ITGB1BP1, ITGB3,
KDR, MAP4K4, MAPRE2, MMP9, MTOR, NELL1, NELL2, PDCD6, PFN1, PIK3CB, PIK3CD, PIK3CG, PLCG1, PLCG2, PLPP3, PPM1F, PRKCA, PRKCE, PRKD1, PRKD2, PROX1, PTK2, PTK2B, RAB11A, RAB25,
RAC1, RHOB, RIN2, ROCK2, RRAS, RREB1, RTN4, SASH1, SCARB1, SMOC2, SOX9, SPARC, SRC, TEK, TGFB2, THBS1, VEGFA, VIL1, WNT5A, ZC3H12A, ZNF580

Gene list: positive regulation of epithelial cell migration
Any process that activates or increases the frequency, rate or extent of epithelial cell migration. (Gene Ontology, GO_0010634)
Link: http://amigo.geneontology.org/amigo/term/GO_0010634
